Organism: Homo sapiens
Source: Harmonizome dataset Pathway Commons Protein-Protein Interactions
Set type: interacting protein
Association: protein-protein associations from low-throughput or high-throughput protein-protein interaction data
Measurement: association by data aggregation

Genes (7):
HNF4A, UBC, NEDD8, NRF1, NTMT1, BRCA1, SUMO1

Gene list: CRYZL1
crystallin, zeta (quinone reductase)-like 1. This gene encodes a protein that has sequence similarity to zeta crystallin, also known as quinone oxidoreductase. This zeta crystallin-like protein also contains an NAD(P)H binding site. Alternatively spliced transcript variants have been observed but their full-length nature has not been completely determined. [provided by RefSeq, Jul 2008] (NCBI Entrez Gene Database, 9946)
Link: http://www.ncbi.nlm.nih.gov/gene/9946
